Organism: Mus musculus
Source: Mouse Genome Informatics, Mammalian Phenotype annotations of single-gene genotypes

Genes whose perturbation gives this phenotype (18):
- Cdkn1c (cyclin dependent kinase inhibitor 1C): Cdkn1c<tm1Sje>/Cdkn1c<tm1Sje> PMID:9144284
- Cplane1 (ciliogenesis and planar polarity effector 1): Cplane1<b2b012Clo>/Cplane1<b2b012Clo> PMID:25877302
- Dmrt2 (doublesex and mab-3 related transcription factor 2): Dmrt2<tm1Rjo>/Dmrt2<tm1Rjo> PMID:16387292
- Fgfr2 (fibroblast growth factor receptor 2): Fgfr2<m1Sgg>/Fgfr2<m1Sgg> PMID:20503384
- Grhl2 (grainyhead like transcription factor 2): Grhl2<m1Nisw>/Grhl2<m1Nisw> PMID:21377456
- Gsk3b (glycogen synthase kinase 3 beta): Gsk3b<tm1Grc>/Gsk3b<tm1Grc> PMID:17293880; Gsk3b<tm1Grc>/Gsk3b<tm1Jrw> PMID:17293880; Gsk3b<tm1Jrw>/Gsk3b<tm1Jrw> PMID:17293880
- Hoxb (homeobox B cluster): Hoxb<tm1Brd>/Hoxb<tm1Brd> PMID:10885747
- Hoxb2 (homeobox B2): Hoxb2<tm1Mrc>/Hoxb2<tm1Mrc> PMID:11518511
- Hoxb4 (homeobox B4): Hoxb4<tm1Bay>/Hoxb4<tm1Bay> PMID:8097432; Hoxb4<tm1Nrm>/Hoxb4<tm1Nrm> PMID:11518511; Hoxb4<tm2Nrm>/Hoxb4<tm2Nrm> PMID:11518511
- Igf2r (insulin-like growth factor 2 receptor): Igf2r<tm1Wag>/Igf2r<+> PMID:7984240
- Inpp5e (inositol polyphosphate-5-phosphatase E): Inpp5e<tm1.2Ssch>/Inpp5e<tm1.2Ssch> PMID:19668215
- Megf8 (multiple EGF-like-domains 8): Megf8<tm1.1Ddg>/Megf8<tm1.1Ddg> PMID:24052814; Megf8<Gt(G037A09)Wrst>/Megf8<Gt(G037A09)Wrst> PMID:24052814
- Mosmo (modulator of smoothened): Mosmo<em1Rroh>/Mosmo<em1Rroh> PMID:34486668
- Myh10 (myosin, heavy polypeptide 10, non-muscle): Myh10<tm3.1Rsad>/Myh10<tm3.1Rsad> PMID:24825879
- Tmem107 (transmembrane protein 107): Tmem107<schlei>/Tmem107<schlei> PMID:22698544
- Tmem216 (transmembrane protein 216): Tmem216<em1Cya>/Tmem216<em1Cya> PMID:38261656
- Trps1 (transcriptional repressor GATA binding 1): Trps1<tm1Ymur>/Trps1<tm1Ymur> PMID:17997399
- Wdr19 (WD repeat domain 19): Wdr19<twto>/Wdr19<twto> PMID:22228095

Phenotype: split sternum
the appearance of an abnormal division in the long flat bone of the chest which articulates with clavicle and first seven rib pairs
Identifier: MP:0004320
Synonyms: bifid sternum; bifurcated sternum
Parent terms: is a abnormal sternum morphology
